TSHZ3 (teashirt zinc finger homeobox 3)
Homo sapiens, ChEA3 tissue library, pancreas

Content: genes co-expressed with the factor in samples of this tissue

Co-expressed genes (300):
ANGPTL2, FMOD, RGL1, ACVR1, EDNRA, JAZF1, MAP1A, SHISAL1, COL6A3, ADAMTS2, LDLRAD4, SLC6A17, PDZRN3, PALM2AKAP2, COL15A1, MEGF9, BCL2L2, LACC1, ANKH, GNAS, PRICKLE2, FOXO1, MYO1D, RTL5, ITGA1,
PDGFRB, SPARC, SPATA18, SMAD7, SMAD9, PGRMC2, FHL5, MAP6, PNMA1, KLHDC8A, PPP3CB, TSHZ1, MAFB, CASR, MXRA7, ZMAT3, ADAMTS12, CRMP1, GLP1R, BMI1, KIAA0408, CERK, VSTM4, SGCB, VAT1L,
ELMO1, ANXA6, CD200, SYT11, NR3C1, ARHGEF3, CYYR1, GNG2, ATP6V1B2, MRAS, ZBTB4, SYT13, MARCHF8, PCDHGA2, HEYL, SUSD6, SHISA6, GNB1, PLCXD3, SEZ6, SYT7, PRRX1, TCF4, SCARB2, TRIM9,
YPEL2, TMEM63C, ANKRD34C, SNAP91, LIMCH1, PRUNE2, KIF5C, NPR2, CDIP1, COL3A1, SYBU, CPA3, EDIL3, CREBL2, MADD, DYNLL2, APBA1, C14orf132, RRAGA, DNAJC6, TP53INP2, P4HA3, SV2A, SH3GL2, PPP2CB,
TSPYL5, INA, PDE1A, HADH, PCDH12, SCG3, AMIGO1, PARM1, DACT1, PAPSS2, EDARADD, C2CD4A, ENPEP, KCNK3, NPTN, RRM2B, TMEM255A, MAPRE2, LDLRAP1, SIPA1L2, ATP6V0A1, ARL15, SYN1, RASGRF2, NRCAM,
TUNAR, PPM1E, SLC30A8, PAMR1, RAI2, TPBGL, WSCD2, SCAMP5, CDC50A, RP11-554D14.2, CYP2U1, XPC, SLC7A8, KLHL2, ENTPD3, VPS37A, TMCC3, TNS1, PECAM1, KCNMA1, ACLY, CPNE4, UNC5B, CYB561D1, PCDHB10,
RAB9B, PGBD5, TMEM150C, TDP2, ENO2, WLS, RXFP3, RASGRF1, CDH22, COL5A3, ELOVL4, CHN1, SNX1, KDM4E, EPB41L3, KCNH2, BMP5, AL049829.1, ARMCX3, CACNG5, THBS2, KCNK16, RCAN2, SYT4, TPRG1L,
TIMP3, OLFM1, SPRYD3, MORF4L1, PTPRN, DIP2C, NDFIP1, TSPAN7, LRRTM3, CHRNB2, SMPD1, MAN1A1, C21orf91, CBX7, SEC31A, ESM1, KIFAP3, MRGPRE, FAM47E-STBD1, UBE2QL1, KIF5A, DCLK2, GNAO1, AF186192.5, C3orf80,
PABIR1, MAN1C1, GAD2, FLT1, JAK1, SNX29, EFR3A, ITGA5, LAMA2, NFASC, CAPN13, UNC13A, LRP12, PRKG1, PRKACB, FMN2, PLSCR4, RCBTB2, KLF13, EPAS1, COL4A1, ITM2B, MSC, G6PC2, PCSK1,
TRPM3, IDS, RAB14, SIK2, CNTN5, PDE8B, GOLGA7B, ARNT2, RTN1, CD93, GPR148, MAPRE3, IGSF11, TMEM179, TCTA, ESR1, KCTD10, GLRA1, RNF6, RFPL1, CDK5R1, INHBA, ZMYND11, RNF146, KIF13A,
CPLX2, FBXL7, MAGEE2, WDR82, SLC17A6, PALLD, TMX4, RAB27A, VOPP1, PSD, ADCY1, FAM222A, PITPNA, MGAT4A, KAT2B, PITPNC1, GUCY1A1, EDA2R, RNF11, PRUNE1, P2RY1, DDI2, NAP1L2, ARMCX2, SLC27A6,
NKX6-1, ERO1B, ABCC8, ADAM12, CHL1, UNC5D, DCTN4, TRIQK, SPOCK1, NEFH, SLC4A10, PAM, PJA2, DCLK3, NUDT9, THBS4, TBC1D9, FAM219A, WASL, PCSK2, ADGRF5, PDZRN4, TNFAIP6, OPCML, CALCOCO2
